# thioredoxin peroxidase activity

Organism: Xenopus laevis
Source: Gene Ontology annotations
Aspect: molecular function
Evidence codes: IEA electronic annotation

Catalysis of the reaction: [thioredoxin]-dithiol + H2O2 = [thioredoxin]-disulfide + H2O.

Genes annotated directly (2):
- prdx5.L (peroxiredoxin 5 L homeolog): enables, IEA
- prdx5.S (peroxiredoxin 5 S homeolog): enables, IEA

Identifier: GO:0008379
Synonyms: thiol peroxidase activity; TPx activity; TrxPx activity
Parent terms: is a thioredoxin-dependent peroxiredoxin activity
